Disease: cataract 31 multiple types
Species: Drosophila melanogaster
Database: Alliance of Genome Resources disease annotations
Description: A cataract that has material basis in heterozygous mutation in the CHMP4B gene on chromosome 20q11.
Identifier: DOID:0110265
Synonyms: CHMP4B-RELATED DISORDER; CPP3; CTPP3; CTRCT31; posterior polar cataract 3
Parent terms: is a autosomal dominant disease; is a cataract
Evidence codes: IEA electronic annotation

Associated genes (1):
- shrb (shrub): implicated via orthology, IEA based on CHMP4B (Hsa)
